Set: GOBP_NEGATIVE_REGULATION_OF_COLLAGEN_METABOLIC_PROCESS
Species: Homo sapiens
Database: MSigDB 2026.2.Hs, GO biological process
Description: negative regulation of collagen metabolic process
Exact source: GO:0010713

Members (20):
CIITA, CST3, CYGB, CYP7A1, EMILIN1, ERRFI1, GOT1, IL10, IL10RA, IL6, IL6R, KLF15, MIR218-1, MIR29A, MIR29B1, MIR92A1, NOTCH1, NPPC, PPARD, RAP1A
